Aff4 (AF4/FMR2 family, member 4)
Mus musculus, ChIP-Atlas target genes

Method: ChIP-seq peaks within 1 kb of the transcription start site, averaged over public experiments; at most 1,000 genes are listed

Genes ranked by mean peak score (1000):
Dusp2, Usp19, Il2, Asmt, Ifng, Phlda1, Ccl1, Hspa5, Spata2, Rnf114, Tmem222, Slc39a13, Odc1, Tnf, Herpud1, Nabp1, Ccl4, Zfp3, Sdhaf2, Cpsf7, Vmn2r4, Slc30a5, Kctd20, Ankrd40, Actb,
Nr4a1, Enc1, Actg1, Ccl3, Frg2f1, Foxj3, Nup153, Rel, Nfkbia, Jak2, H2az1, Oasl1, Myc, Top3b, Atxn7l3, Nrf1, Zfp36l1, Peli1, Cpsf1, Fdx1, Tbc1d7, Lsm14a, Nfyc, Zfp398, Rnf139,
Cep135, Ero1a, Btg1, Lbh, Mcl1, Pdcd1, Rps20, Elf2, Eapp, H3f3b, Sspn, Tnfsf8, Hspa8, Apobec3, Csf2, Ints12, Gstcd, Tmem65, Atf4, Phf20l1, Zbtb2, Arf6, Ttc41, Hsp90b1, Cited2,
Ppp4r3a, Eef1a1, Pkm, Cfap20, Usp42, Mt2, Perp, Rpl3, Srsf2, Mfsd11, Fem1b, Dnai4, Mier1, Klf10, Cfap97, Dedd, Ndfip1, Ubc, Setd5, Mt1, Zfx, Sltm, Pbld2, Mbd6, Hnrnph3,
Ap1g1, Dusp5, Snx3, Htra2, Xcl1, Rheb, Msl1, Cd274, Rnf214, Pcsk7, Xtbd1, Vezf1, Ciz1, Parp2, Cipc, Txn1, Rdx, Dynlt2a2, Dynlt2a3, Zdhhc21, Oard1, Nfya, Trp53rkb, Ap5b1, Rnf111,
Zfp653, Ywhah, Ankrd12, Mat2a, Egr1, Cog6, Mrpl1, Ddx5, Cep95, Gem, Rhot1, Gpn3, Fam216a, Rab33b, H2ax, Insig1, Noct, Zfp384, Gtf3c6, Utp14b, Tex14, Acsl3, Ccnl1, Zfp276, Vps9d1,
Mrps16, Gm45927, Clk2, Pten, Pds5a, Ier3, Eefsec, Pxk, Mdc1, Pcnx3, Map3k11, Cdca4, Sav1, Vegfa, Rfng, Gps1, Fem1c, Tmem260, Chordc1, Camk2d, Slc25a28, Pex3, Adat2, Gapdh, H3c15,
H3c14, Fut8, Rplp1, Nedd9, Slc35a1, Zfp740, Ficd, Poglut3, Naa40, Lrrc59, Cdc34, Ccl5, Eif1ad, Banf1, Crtam, Tiparp, Prpf40b, Ago3, Gne, Ptp4a2, Nfkb1, Gbe1, Cebpg, Smarcc2, Ndel1,
Thrap3, Polr2a, Cep78, Ccdc71l, Ube2z, Tpm1, Nipsnap2, Senp1, Pfkm, Ska3, Mrpl57, Itk, Bacc1, Thap4, Atg4b, Nme1, Ddx59, Ppp1r37, Pank2, Ggnbp2, Gch1, Pafah1b1, Trip4, Dhodh, Ube2d3,
Tcte3, Calm1, Ube2j2, Sdf2l1, Gars1, Smim14, H4c11, H1f2, Ccar1, Camk4, Atp2b1, Tmed9, Zfp62, Ubqln1, Gadd45a, Rps29, Nploc4, Cd69, Fxr2, Hnrnpa0, Ccdc124, Rgcc, Zbtb21, Pih1d2, Nkapd1,
Pcbd2, Rpl13a, Lrif1, Gtf2h3, Eif2b1, Mcrip1, Zfp865, H2bc21, H2ac21, H2ac20, Cpsf6, Cltc, Pigl, Ncor1, Phf21b, P4ha1, Nup54, Prpf3, Mrpl40, Ikzf1, Hira, Cul1, Mmd, Wdr36, Pik3r1,
Pdia3, Catsper2, Id2, Ccnc, Smg7, Pabpc1, Gfod1, Sec63, Nek7, Ermard, Cep295, Sec24a, Rnf138, Kctd12, Znfx1, Hipk2, Rnf19a, Kpnb1, H2ac19, H2ac18, Ddit4, Snx5, Mgme1, Taf5, Tomm40,
Hnrnpa2b1, Cbx3, Atxn2l, Calr, Rufy3, Ddx6, Rbpj, Rasa1, Pim1, Pdia6, Rpl27a, Zfp609, Pfn1, G3bp1, Pbrm1, Itgb1bp1, Cpsf3, Wdr70, Mtg1, Zfp580, Sypl1, Rrp8, Ilk, Btbd8, Tepsin,
Ndufaf8, Dlat, Llgl1, Gabpa, Atp5pf, Gpbp1, Dnajc10, Stk39, Cuedc1, Scamp1, Eea1, Gna13, Gga1, Siral2, Elk3, Ppp3r1, Sh3glb1, Impdh1, Ermardl1, Fam227b, Dtwd1, Mbnl1, Cop1, Zfand5, Siah2,
Pcbp1, Mrpl58, Ccdc15, Ccdc126, Srp19, Itgav, Hjurp, A730008H23Rik, Tob2, Sfi1, Manf, Ctnnb1, Neurl4, H2bc12, H2ac12, 2810408A11Rik, Mllt10, Prr3, Gnl1, Ube2k, Scaf11, Rad54l2, Golga1, Fam149b, Ecd,
Astl, Fbxo30, Spata1, Gng5, Zfp706, Mex3c, Cpped1, Kras, Vars1, D17H6S56E-5, Ube2j1, Hspa12a, Eno4, Zpbp, Aldoa, Zdhhc5, Esm1, Dnajb9, Strap, Ppp1r15b, Memo1, Zfp341, Tatdn2, Nufip2, Anp32e,
Zcrb1, Taf13, Syvn1, Pphln1, Gemin7, Cdk17, Thumpd3, Rps21, Ganab, Asrgl1, Akap10, Ube2m, Trib1, Ints14, Gas2, Purb, H3c13, H2bc18, Fra10ac1, Cyrib, Epc1, Arid2, Rcbtb1, Cd44, Tex264,
H1f3, Rpl13, Mtmr2, Kmt2e, Aaas, Poldip3, Pcbp2, Nfil3, Arih1, Tm9sf3, Riox1, H1f4, Elk4, Man1a, Lyrm1, Dcun1d3, Aff4, Urb2, Taf5l, Ier5, Bcl2l13, Npepps, Gtf2ird2, Srsf7, Taf1d,
Serp1, Khdrbs1, Eif2a, Bkgd, Slc2a1, Por, Cacybp, Tmed4, Psmg3, H3c6, Guk1, Gtf2a1, Yy1, Pdia4, Nol10, Ptbp1, Osgep, Apex1, Ets1, Tax1bp1, Brca2, Abra, Stc2, Msl2, Ccny,
Prdx1, Ppib, Junb, Plekho1, Kmt5b, Eif4a1, Cep83, Actn4, Abcd3, Tbl3, Tab2, Rps12, Asap1, Ythdc1, H4c14, Zfp266, Trim44, Spire2, Sh2b1, Pkn2, Nfat5, Mrpl9, Fam241a, Arnt, Usp16,
Rac2, Med28, Mcu, Dcakd, Tomm7, Ppp3cb, Mrs2, Npm1, Lef1, Cdk13, Fam120a, Stat5a, Sgk1, Egln3, Usp4, Orai1, Camsap2, Sp3, Sccpdh, H1f0, Uchl5, Ro60, Gm33989, Seh1l, Rab5if,
Chka, 1810009A15Rik, Zc3h8, Mlst8, Klhl9, H2bc6, Bhlhe40, Tsen15, Dusp6, Zfp628, Txnl1, Bnip3l, Trim46, Mrpl39, Krtcap2, Jrk, Raly, Klhl20, Fam13b, Rnf6, Rap1gds1, Bcl2, Hoxd8, Wbp4, Terf2,
Elf1, Cxcr6, Elac1, Adpgk, Rab43, Mettl9, Gm27021, Emc8, Cox4i1, Baz1a, Rpl10a, Prr12, Cpeb2, Slc20a1, Rab12, Anp32b, Arfgef1, Rgs1, Pip4k2a, Ldha, Ermardl2, Irf4, Smg1, Metap1, Med23,
Lat, H4c3, Wdr47, Lsm14b, Gmeb2, Gclm, Exosc4, Mis12, Fbxo42, Derl2, Zfp553, Zbtb25, Zbtb1, Smchd1, Nrip1, Ggct, Chkb, Bola3, Spryd3, Septin7, P4hb, Vdac1, Ranbp2, Mlec, Yeats2,
Stc1, Sae1, Ran, Maz, Hsp90aa1, Zmym6, Sub1, Hnrnpa3, Bach1, Atp5mc2, Rprd2, BC005537, Ahi1, Rnf38, Znrf2, Fcho2, Atp2a3, Tut1, Traf7, Rps8, Pop5, Paip2b, Gpr171, Ccm2, Wdr53,
Utp4, Ubtd1, Tapt1, Mms19, Fbxo45, Derpc, Chtf8, Alas1, Tuba1b, Slc39a10, Mlh3, Rpl36al, Mgat2, Mapk9, Hmbs, Hax1, Urgcp, Slc38a2, Rnpc3, Wdr90, Rplp0, Bcap29, Zdhhc18, Vim, Trpm7,
Pura, Rpl19, Nop2, Zfp41, Pccb, Dnmt3a, Dffb, Ddi2, Cep104, Arpc5l, Med7, Adprh, Tmem42, Prps1l3, Msi2, Mipol1, H2bc24, H2bc23, H2ac24, H2ac23, Zcchc2, Zbtb49, Vhl, Stx16, Rnf149,
Nampt, Lyar, Esyt2, Zbtb37, Thoc1, Sh2b3, Ndufaf3, Csrnp1, Capns1, Ptms, Ubn2, Tlk1, Rnf216, Nsd3, Gls, Chmp2a, Zc3h6, Slc7a6, Rev1, Palb2, Hsp90ab1, Dctn5, Top1, Siah1a, Polk,
Jtb, Ezr, Cert1, Hmga1b, Hmga1, Dclre1b, Ap4b1, Sh3gl1, Minpp1, Ep300, Arl15, Vwa8, Usp28, Tagap, Cops7a, Ube2g1, Slc33a1, Pdp1, Drc8, Rnf146, Eeig2, Dpp8, Atn1, Sfpq, Ptpn22,
Yaf2, Trmo, Ppia, Gmcl1, Zbtb9, Slc4a2, Cdk10, Arhgef12, Eif5a, Tbc1d13, Pou2af1, Hectd1, Eno1, Arf3, Zbtb35, Smndc1, Eif1, Tex19.1, Slc39a6, Rps6, Pip4k2b, Elp2, Calcrl, Thop1, Plekho2,
Keap1, Ybx3, Slc35e3, Slc25a12, Slc4a7, Sil1, Zfp212, Zc3h15, Ube2q1, Tmem60, Slc38a1, Rdm1, Psmc3, Phtf2, Fyco1, Synrg, Ppie, Eif1b, Hyou1, Agtrap, Tmem68, Tgs1, Spast, Mllt3, Cyren,
Tprkb, Sik2, Nat8f1, Kmt5a, Rock2, Hps5, Gtf2h1, Zswim7, Ttc19, Trim37, Sumf2, Senp5, Rhno1, Pomt1, Pcmtd2, Mier3, Foxm1, Zfp91, Srrm1, Rbm17, Lpxn, Cirbp, Ccn4, Ybx1, Rnf113a2,
Park7, 1700066M21Rik, Lrrc8a, Hipk1, B3gat3, Sap18b, Sap18, Rapgef6, Ptges3, Nr4a3, Wdr89, Psmc2, Ppp2r5e, Pknox1, Aurkaip1, Stag1, Zfr2, Uros, Tob1, Tmcc1, Slc39a4, Letmd1, Cdk9, Bccip, Trafd1,
Gcfc2, Donson, Arl14ep, Vmp1, Slco4a1, Ptrh2, Cd164, Uspl1, Ube2g2, Trim65, Sec61a1, Map3k4, Fjx1, Hexim2, Cox5a, Ankrd26, Zc3h4, Nup188, Nr2c2, Dolk, Dnajb12, Carm1, Rap1a, Ints13, Fgfr1op2,
2310033P09Rik, Ubl7, Spink5, Rab10, Pik3r3, Mkrn2, Klhdc1, Fam227a, Cby1, Fbxl4, Dap3, Wdr74, Tet3, Slc7a1, Hpgds, Fbxw2, Zfp959, Ppp2r5a, H3c3, Gadd45g, Fth1, Mrps23, Klhdc4, Hmgcl, Qtman,
Eef1ece2, Eef1akmt4, Dmap1, Cdc73, Alg3, Ago1, Ywhae, Wdsub1, Rps19bp1, Brwd1, Zfpl1, Snap47, Scyl1, Pex11g, Ociad1, Jmjd4, Dynll2, Cdca5, Slbp, Rab3gap2, Pkd2l2, Mios, Hs3st3b1, H3f3a, Chac1,
Trpm1, Ppp1r10, Mrps18b, Mga, Zfp654, Yipf2, Timm29, Tec, Hmgcr, Dennd6b, Cr1l, Commd2, Cggbp1, Usp12, Trmt10a, Tmem216, Slc25a32, Rps23, Riox2, Ncbp2, Mttp, Macroh2a1, Ilf3, Fam219b, Dcaf13,
Ncbp2as2, Snrpd1, Shq1, Scrib, Sar1b, Rgl2, Puf60, Nck1, Ipp, Hnrnpl, Glce, Zfp786, Zbtb41, Ppp4r1, Hmgxb3, Cyp11a1, Ctnna3, Zc3hc1, Tut7, Tubb4b, Tnfsf11, Plk2, Khdc4, Homer1, Fam193b,
Wac, Vps4a, Ubn1, Mtfmt, Lrp6, Litaf, Glyr1, Cul3, Ccnh, Uqcrc1, Rps9, Nprl3, Mettl22, Marchf8, Eif3j2, Eif3j1, Ccdc171, Ankrd46, Wasf2, Vamp1, Tra2b, Slc11a2, Noxo1, Map3k8, Gfer,
Foxo1, Dhrs11, Clk4, Cisd2, Cfap46, BC049762, Taf10, Slc37a4, Preb, Pgm2, Matr3, Galnt10, Dus1l, Dpy30, Ddx56, Tank, Ppp1r12a, Mib1, Hilpda, Dhx33, Chd7, Ubxn1, Senp3, Mtres1, Gtf2b
